Transcription factor: ZNF233 (zinc finger protein 233)
Species: Homo sapiens
Database: ChEA3 tissue library, lymphatic
Content: genes co-expressed with the factor in samples of this tissue

Co-expressed genes (300):
HTN3, LINC02898, TYW5, ZNF506, JMJD1C, ZNF493, ASH1L, PATE4, ZNF782, BPTF, PDE6A, MYCBP2, PHC3, ZNF527, OLA1P3, PPP5D1P, RP11-454F8.2, TNRC6B, RHD, C4orf36, MBD5, ZNF66, CCDC141, ZKSCAN3, KMT2C,
TEX35, BRD10, FABP2, POU5F2, CYB5R5, ZNF407, VPS13B, TMEM78, CENPC, USP34, TTC34, NSUN4, RAD51B, RP11-102M11.1, ATF7IP, USF3, PDK1, RP11-12J10.3, NCOA3, GADL1, ZNF268, ZNF568, RP11-307A17.2, ZNF141, KDM4C,
ATP9B, ANKRD12, PPIAL4G, VWA5B1, SPG11, GS1-124K5.2, ZNF708, RPS4XP5, AC008072.1, RPAP2, PABPC1P11, MYLK3, NOS1, PCDHA9, SCAF11, ZNF800, SMG1, RP11-44D5.1, TUT4, SHPRH, GPR83, OR11A1, ZNF585A, VPS13C, L2HGDH,
ANKRD44, ZNF207, CHD2, WFDC11, DMXL1, ZNF852, KCNV1, PCDHA4, RESF1, WDPCP, ADAMTSL3, ODCP, DNAJC16, BTBD18, RP11-455G16.1, LDHAL6CP, PRDM7, RALGAPA1, KANSL1, BLOC1S6, MIDEAS, TRIM38, MEIOC, CACNG8, SLC24A2,
CHD9, DDHD1, CYSLTR1, PCDHGA8, NOPCHAP1, PRRC2C, TCEANC2, ZNF621, KRT18P57, ARID1B, RC3H1, SETX, MFSD1P1, SON, C12orf42, ZNF329, LNPEP, KCNRG, RP11-635N19.2, CTC-281F24.3, SP110, GVINP1, AC008565.1, ZNF398, IARS2P1,
ESCO1, DENND4A, ZNF626, TMEM182, TET2, USP45, ORC4, CRYBB2P1, PHF3, AGO3, RP11-333E13.4, SLC60A2, MIPOL1, RP4-814D15.1, RP11-950K24.2, EPPIN, ZNF585B, RP11-34E5.4, KMT2A, ZNF790, GSTO2, GYG2P1, TMEM14EP, TECRL, XRN1,
IGHVII-28-2, SP100, PCDHA10, ZNF674, CLN5, ITSN2, SPATA17, ZNF737, TAS2R18P, AKAP11, PDZD9, RP11-144H23.2, MED13, ZBTB20, ZNF37A, SOD2, ZNF226, MKLN1, ZFC3H1, RP11-9J18.1, NIPBL, AC002400.1, AC096921.2, FRK, ZNF43,
ELK4, MPV17L, ZNF253, ZNF90P1, TLR1, DNAJB7, RP11-111M22.2, GPALPP1, AC140076.1, ZNF670-ZNF695, RPS16P5, ZNF430, BIRC6, RIMKLBP2, CLLU1, ZNF660, ZNF100, AFF3, BOD1L1, ZNF814, ZNF507, WDFY2, RP11-430C7.2, GPR52, SMAD2,
HNRNPA1P54, XKR9, ZNF573, RP11-188C12.2, ABHD18, RP11-1264N5.1, UTY, CCDC90B, GALR1, REL, DDX6, EMSY, FNDC9, PDE12, ST7L, RYKP1, AC109486.1, RP5-1198O20.5, MED17, SLC28A2, IZUMO1, C2CD3, ZNF793, FBXL20, ZNF37BP,
FAM241A, RP11-274B21.1, RP11-358L22.2, SPATA21, WDR93, STX7, CCDC158, RGR, IFNK, NCOR1, TMEM106A, SHOC2, PRORY, ZBTB24, ZNF826P, PARP14, ZNF234, RREB1, KAT6A, REV3L, RNF169, EFCAB3, RP11-162A12.3, ZNF484, CTD-2542C24.2,
VCPIP1, ZDHHC4P1, ZNF396, MAP3K15, ZNF121, PSMD10P2, PRDM14, ZNF33A, ZNF26, ZNF8, AL365202.1, ALMS1, RP11-157K17.5, CFAP97D1, ZSCAN30, SHISA9, FBXL2, RP11-484L7.2, SMG1P3, SETD2, KCNMB3, RP11-162G10.1, CRIPTO3, ZNF492, NPM1P40,
CEP350, SPATA1, ARL10, TUT7, HELB, ZNF546, UBAP1L, FOXL2NB, ATM, AMN1, DDX50P1, TMC2, ALG11, AP000769.1, SEC14L5, FAM47E, ZFYVE26, MAML2, RP11-288K12.1, YWHAQP5, ZNF880, LPIN1, PUS10, ZNF791, NAP1L4P1
